# Megakaryocytic hyperplasia

Organism: Homo sapiens
Source: DisGeNET, all sources
Class: Disease or Syndrome

Score below 0.1, mostly text-mined (8):
- CALR (calreticulin)
- CXCL8 (C-X-C motif chemokine ligand 8)
- JAK2 (Janus kinase 2)
- MPL (MPL proto-oncogene, thrombopoietin receptor)
- PAEP (progestagen associated endometrial protein)
- CXCL12 (C-X-C motif chemokine ligand 12)
- CXCR4 (C-X-C motif chemokine receptor 4)
- LAP (Laryngeal adductor paralysis)

UMLS: C0025167
